Gene list: MyD88-independent TLR4 Cascade R-HSA-166166
Species: Homo sapiens
Database: Enrichr library Reactome 2022
Set type: genes taking part in a curated pathway
Resource: https://reactome.org/download-data

Genes (107):
AGER, ALPK1, APP, BIRC2, BIRC3, BTRC, CASP8, CHUK, CREB1, CUL1, DUSP3, DUSP4, DUSP6, DUSP7, FADD, FBXW11, FOS, GDNF, HMGB1, HOXC13, IKBIP, IKBKB, IKBKE, IKBKG, IRAK1,
IRAK2, IRF3, IRF7, JUN, KCNH8, LRRC14, LY96, MAP2K1, MAP2K3, MAP2K4, MAP2K6, MAP2K7, MAP3K7, MAP3K8, MAPK1, MAPK10, MAPK11, MAPK14, MAPK3, MAPK7, MAPK8, MAPK9, MAPKAPK2, MAPKAPK3, MEF2A,
MEF2C, N4BP1, NDUFA2, NFKB1, NFKB2, NFKBIA, NFKBIB, NKIRAS1, NKIRAS2, NLRC5, NLRX1, NOD1, NOD2, PPP2CA, PPP2CB, PPP2R1A, PPP2R1B, PPP2R5D, PTPN11, RELA, RIPK1, RIPK2, RIPK3, RPS27A, RPS6KA1,
RPS6KA2, RPS6KA3, RPS6KA5, S100A12, S100B, SAA2, SARM1, SKP1, TAB1, TAB2, TAB3, TANK, TBK1, TICAM1, TIFA, TLR4, TMED7-TICAM2, TNIP2, TP53, TRAF3, TRAF6, UBA52, UBB, UBC, UBE2D1,
UBE2D2, UBE2D3, UBE2N, UBE2V1, USP14, USP18, VRK3
